Bone Cysts, Aneurysmal
Homo sapiens, Enrichr library DisGeNET

Set type: genes associated with a disease
Resource: https://www.disgenet.org

Genes (22):
IGF1, TUBB4A, TNFSF11, PAFAH1B1, ANBC, GBP1, CDH11, MYD88, SRPX2, IL34, P2RX7, TNFAIP3, ABCB6, RUNX2, NLRP3, USP6, ABCG2, FGF23, IDH2, CFTR, ERBB2, IL2
